Organism: Homo sapiens
Source: PathWhiz, Enrichment Map gene sets

Genes (8):
- ITPR1 (inositol 1,4,5-trisphosphate receptor type 1)
- GNAQ (G protein subunit alpha q)
- HRH1 (histamine receptor H1)
- PRKCB (protein kinase C beta)
- NFKB1 (nuclear factor kappa B subunit 1)
- GNG2 (G protein subunit gamma 2)
- PLCB1 (phospholipase C beta 1)
- GNB1 (G protein subunit beta 1)

Pathway: Phenbenzamine H1-Antihistamine Action
Identifier: PW060645
